Organism: Rattus norvegicus
Source: Gene Ontology annotations
Aspect: biological process
Evidence codes: IEA electronic annotation; ISO sequence orthology; ISS sequence or structural similarity

Genes annotated directly (6):
- Cacna1d (calcium voltage-gated channel subunit alpha1 D): involved in, ISO
- Kcne5 (potassium voltage-gated channel subfamily E regulatory subunit 5): involved in, IEA; ISO
- Scn5a (sodium voltage-gated channel alpha subunit 5): involved in, ISS; ISO
- Kcna5 (potassium voltage-gated channel subfamily A member 5): involved in, IEA; ISO
- Kcnq1 (potassium voltage-gated channel subfamily Q member 1): involved in, ISO
- Nppa (natriuretic peptide A): involved in, IEA; ISO

GO term: regulation of atrial cardiac muscle cell membrane repolarization
Any process that modulates the establishment or extent of a membrane potential in the polarizing direction towards the resting potential in an atrial cardiomyocyte.
Identifier: GO:0060372
Synonyms: regulation of atrial cardiac muscle cell repolarization; regulation of atrial cardiomyocyte membrane repolarization
Parent terms: is a regulation of cardiac muscle cell membrane repolarization
Regulates: regulates atrial cardiac muscle cell membrane repolarization
